Organism: Homo sapiens
Source: miEAA, NPInter mature

microRNAs (45):
hsa-miR-103a-2-5p hsa-miR-106a-3p hsa-miR-106b-3p hsa-miR-107 hsa-miR-1297 hsa-miR-132-3p hsa-miR-142-3p hsa-miR-154-3p hsa-miR-17-3p hsa-miR-190a-5p hsa-miR-19b-1-5p hsa-miR-20a-3p hsa-miR-20b-3p hsa-miR-26a-2-3p hsa-miR-26b-3p hsa-miR-302a-3p hsa-miR-302b-3p hsa-miR-302c-3p hsa-miR-302d-3p hsa-miR-302e hsa-miR-328-3p hsa-miR-33a-3p hsa-miR-33b-3p hsa-miR-340-3p hsa-miR-372-3p
hsa-miR-373-3p hsa-miR-4465 hsa-miR-448 hsa-miR-452-3p hsa-miR-455-3p hsa-miR-4676-3p hsa-miR-487a-3p hsa-miR-503-3p hsa-miR-519d-3p hsa-miR-520a-3p hsa-miR-520b-3p hsa-miR-520c-3p hsa-miR-520d-3p hsa-miR-520e-3p hsa-miR-526b-3p hsa-miR-5590-3p hsa-miR-561-3p hsa-miR-892c-3p hsa-miR-9-3p hsa-miR-93-3p

microRNA set: REST
